TAX1BP1
Homo sapiens, Harmonizome dataset Pathway Commons Protein-Protein Interactions

Tax1 (human T-cell leukemia virus type I) binding protein 1. This gene encodes a HTLV-1 tax1 binding protein. The encoded protein interacts with TNFAIP3, and inhibits TNF-induced apoptosis by mediating the TNFAIP3 anti-apoptotic activity. Degradation of this protein by caspase-3-like family proteins is associated with apoptosis induced by TNF. This protein may also have a role in the inhibition of inflammatory signaling pathways. Alternatively spliced transcript variants encoding different isoforms have been found for this gene.[provided by RefSeq, May 2011] (NCBI Entrez Gene Database, 8887)

Link: http://www.ncbi.nlm.nih.gov/gene/8887
Set type: interacting protein
Association: protein-protein associations from low-throughput or high-throughput protein-protein interaction data
Measurement: association by data aggregation

Genes (31):
- ARHGAP1 (Rho GTPase activating protein 1)
- CALCOCO2 (calcium binding and coiled-coil domain 2)
- CHUK (component of inhibitor of nuclear factor kappa B kinase complex)
- CNTN2 (contactin 2)
- GABARAP (GABA type A receptor-associated protein)
- GABRR1 (gamma-aminobutyric acid type A receptor subunit rho1)
- HNF4A (hepatocyte nuclear factor 4 alpha)
- IKBKE (inhibitor of nuclear factor kappa B kinase subunit epsilon)
- IKBKG (inhibitor of nuclear factor kappa B kinase regulatory subunit gamma)
- ITCH (itchy E3 ubiquitin protein ligase)
- MAP1LC3B (microtubule associated protein 1 light chain 3 beta)
- MAP1LC3C (microtubule associated protein 1 light chain 3 gamma)
- MYO6 (myosin VI)
- OPTN (optineurin)
- ORC5 (origin recognition complex subunit 5)
- PRKN (parkin RBR E3 ubiquitin protein ligase)
- RALBP1 (ralA binding protein 1)
- RIPK1 (receptor interacting serine/threonine kinase 1)
- RNF11 (ring finger protein 11)
- SH3GLB1 (SH3 domain containing GRB2 like, endophilin B1)
- STARD13 (StAR related lipid transfer domain containing 13)
- TBC1D17 (TBC1 domain family member 17)
- TBK1 (TANK binding kinase 1)
- TNFAIP3 (TNF alpha induced protein 3)
- TNIP1 (TNFAIP3 interacting protein 1)
- TRAF3 (TNF receptor associated factor 3)
- TRAF6 (TNF receptor associated factor 6)
- UBA52 (ubiquitin A-52 residue ribosomal protein fusion product 1)
- UBC (ubiquitin C)
- UBE2N (ubiquitin conjugating enzyme E2 N)
- VCP (valosin containing protein)
